Organism: Homo sapiens
Source: Harmonizome dataset MiRTarBase microRNA Targets
Set type: microRNA
Association: target gene-microRNA associations from low-throughput or high-throughput microRNA targeting studies
Measurement: association by data aggregation

Genes (221):
A2M, AACS, ABLIM1, ACVR1C, ADAM10, ADAM17, ADO, AKAP11, AKT3, ALDOA, ANK2, ANKRD10, ANKRD13C, ANXA11, ANXA7, AP3M2, APMAP, ARSB, ART3, ATP13A3, ATP1A2, ATP7A, B4GALT1, BATF2, BAX,
BCL2L1, BCL2L2, BPGM, BRCA2, BRI3BP, C14orf39, C1orf122, CALD1, CALR, CALU, CASP7, CCNG1, CD83, CDC42EP3, CDK4, CDY2B, CEACAM8, CENPF, CHST12, CHST3, CLEC11A, CLIC4, CLSPN, CNN3, CPA3,
CPNE4, CPNE5, CREB1, CSRP1, CTPS1, CYP7A1, DCTN5, DENND2C, DMXL1, DNAJB1, DNAJC18, DSTYK, DUSP2, DYNC1H1, DZIP1L, EEIG1, EFCAB6, EGLN3, ENTPD4, EP400, ERP29, EYA4, FAM117B, FBXO7, FOXJ3,
FOXK2, FOXP1, FSTL3, FUNDC2, G6PC3, GALNT10, GLOD4, GNL3L, GNPDA2, GPHB5, GSTM3, GTF2B, GTF2H2, GTF3C6, GYS1, HCCS, HECTD3, HECW2, HHAT, HLA-DQA1, HMOX1, IDS, IFNA1, IGF1R, KATNAL1,
KRT10, KRT14, KRT18, LAMP1, LCA5, LMNB2, LRP11, LUZP1, MAPK11, MAPRE1, MARCKS, MAZ, MECP2, MOB3B, MPV17, MT4, MTPN, MYCBP, NALCN, NCAM1, NCDN, NFATC2IP, NLGN3, NMNAT2, NODAL,
NPEPPS, NT5C3A, NUMBL, ORC2, OSBP2, P4HA1, PAK1, PARP11, PCLAF, PEA15, PFDN1, PFKFB2, PHF14, PHKA1, PHOX2A, PHPT1, PIP4K2A, PKM, PLAGL2, PMP22, POFUT1, POMGNT2, POMZP3, PPP1R9B, PRKAB1,
PRR11, PSMD10, PSPH, PTPN1, PYGO1, RAB11FIP1, RAB6B, RABGEF1, RAC1, RAI14, RBBP5, RHOA, RNF170, SCN4B, SERAC1, SET, SIRAL2, SLC11A2, SLC15A2, SLC19A2, SLC25A30, SLC44A1, SLC52A2, SLC7A1, SLC7A11,
SLC9A1, SMURF2, SOCS1, SOX2, SPAG9, SPTLC1, SRF, SSR3, ST6GALNAC4, STARD13, STAU2, SUCLA2, TAFA3, TBC1D22B, TBL1XR1, TBX19, TCP11, TGFBRAP1, TLCD5, TMEM74, TOB2, TPD52L2, TRAM2, TRIB1, TRIM29,
TRIM65, UBAP2, UBE2K, UBE2L3, USP10, USP28, VHL, WASF1, WNT1, XPO6, YKT6, ZBTB4, ZCCHC2, ZNF160, ZNF233, ZNF264, ZNF321P, ZNF395, ZNF618, ZNF658, ZSCAN4

Gene list: hsa-miR-122-5p
Link: http://mirtarbase.mbc.nctu.edu.tw/php/detail.php?mirtid=MIRT000012
